Mef2d (myocyte enhancer factor 2D)
Mus musculus, DoRothEA, low-confidence levels D and E

Confidence scale: A (highest, curated) to E (lowest, predicted from motifs or co-expression)

Confidence E, negative mode of regulation (1):
- Sost (sclerostin)

Confidence E, positive mode of regulation (1086):
Fnbp1, Synm, Rcc1l, Ccdc180, Eif2ak4, Dbndd1, Wbp2, Abca5, Cstdc4, Itprid2, Neto2, Pcdhb3, B3galnt2, Vmn1r79, Hddc2, Hey2, Habp4, Hrc, Cacna1c, Usp42, Heatr4, Itsn1, Zfp667, S100a8, Ust,
Kdm1b, Ocrl, Gbp2b, Tbrg1, Dvl3, Krt77, Ryk, Majin, Calcoco1, Erc2, Prkn, Ackr4, Mafk, Mks1, Herc1, Fto, Stfa1, Stmn4, Zbtb18, Zfp128, Relb, Ddn, Rnf115, Pbxip1, Rusc2,
Jph2, Rab38, St6gal1, Sike1, Clrn3, Ldb3, Brd10, Dmxl1, Gtpbp1, Serpinb6d, Foxc1, Pacsin2, Cacna1g, Krtap24-1, Catsper2, Dpagt1, Nwd1, Ckb, Coro7, Cyba, Ankrd40, Abracl, Evc2, Lrrn4cl, Slc26a6,
Hbs1l, Vmn1r81, Kcnab1, Znrf3, Atp11b, Snx5, Stfa2l1, Akr1a1, Eipr1, Asph, Ilk, Madd, Casc3, Cramp1, Dbi, Lpp, Xylt1, Etl4, Jpt2, Nat2, Tnrc18, Ifna6, Phf1, Atp1a2, Ky,
Phldb2, Tpm2, Ulk1, Mrtfa, Eya1, Dclk1, Stk10, Lamc1, Fgfr1, Sumo1, Cnnm4, Arid1a, Ptprm, Psme2b, Erf, Med1, Capza1, Slc25a39, Sorbs1, Itpr1, Nab2, Smc3, Tpm1, Adarb1, Rhobtb2,
Wee1, Tcf25, Dmpk, Plekho1, Dnajb6, Tars2, Ifna9, Lipa, Hibadh, Cab39l, Bcl2l13, Nek6, Pank4, Slc4a4, Dnmt1, Pik3ap1, Dhrs1, Pgm5, Fgfr2, Nfatc1, Inpp4b, Tasor, Catsper1, Rnf103, Rbpms2,
Schip1, Hipk1, Synpo2l, Nt5dc3, Dhx15, Pja2, Dennd10, Ece1, Dnajb5, Sbf1, Ppa1, Abcd2, Rpain, Pgm3, Kdm5b, Kcnh8, Pnpla2, Lect2, Rbm24, Polr3e, Mtss2, Smtn, Steap3, Chchd1, Snrpa1,
Galnt2, Kif21b, Csdc2, Mmachc, Nlrx1, Slc25a42, Or10h1b, Hacd1, Klf12, Oser1, Pdcd5, Thsd4, Zhx3, Pik3ip1, Ppil1, Ywhah, H2ab2, Susd5, Mast2, Nr4a1, Pgam2, Tspan17, Npy5r, Lats2, Crebbp,
Uchl4, Nid1, Csgalnact1, Rbak, Kcnma1, Bcas3, Mrps34, Pkn1, Slc51b, Klhl21, Dpp6, Gsn, Cep97, Tmem19, Zhx2, Pdcl, Fxr1, Rnf17, Trpc7, Gzf1, Guf1, Kptn, Ostc, Tspyl2, Cpne4,
Cfc1, Sod3, Cpsf6, Gimap8, Pip5k1c, Wdr47, Ppp1r14a, Cd99l2, B4galnt3, Top2a, Hs6st3, Trp53inp2, Dnttip2, Kcne1, Rin2, Mier1, Ndrg3, Esyt2, Septin12, Apbb1, Cenpt, Nxt2, Vmn1r238, Spen, Hdac7,
Svil, Eno1b, Psma1, Adat1, Dlgap4, Tceal5, Gcnt1, Gpatch2l, Zng1, Fam216a, Dhps, Kif13a, Or5j3, Clip3, Fastkd3, Ppef2, Cald1, Sorbs3, Dhx8, Wtip, Mical2, Trpm3, Csrnp1, Bicd2, Ubr1,
Tmlhe, Dpm2, Amz2, Dennd3, Prelp, Iffo2, S100a11, Zer1, Serpinb6a, Lpar6, Ypel1, Pkd2, Napa, Tceal6, Phf13, Errfi1, Nkd1, Ptgr1, Bkgd, Vasn, Vmn1r77, Xirp1, Vmn1r83, Myl1, Stfa2,
Ptchd4, Pdzrn4, Fam98a, Riok3, Gfod1, Tead3, Cdkl5, Crmp1, Isoc1, Zbtb40, Arhgef3, Adck1, Sgca, Osbpl5, Spag11b, Tomm70a, Kctd10, Ago2, Adam28, Dusp8, Tpte, Cryga, Msn, Paxbp1, Vmn1r74,
Myadm, Gprc5c, Ccn2, Adcy9, Pip, Hcrtr2, Vmn1r82, Tbc1d1, Ifnab, Pdlim5, Mamdc2, Mrpl52, Gdi1, Serpinb6c, Syk, Virma, Cmtr2, Rd3l, Sparcl1, Atp8b2, Psmg3, Setd1b, Cds2, Klhdc3, Zswim8,
Moap1, Crls1, Dhrs7c, Itgbl1, Trpm8, Fry, Rad51ap2, Bcl9l, Cers5, Snap47, Tesk1, Ptprd, Baz2a, Suox, Cnn1, Thra, Slc19a2, Ak2, Asb18, Hrh2, Tmem18, Acot4, Ndrg2, Dyrk1a, Lypla2,
Pde12, Snn, Mn1, Srgap1, Speg, Osbpl9, Capza1b, Pgd, Myom1, Dennd5a, Fem1c, Styxl1, Galnt17, Ptpro, Maged1, Foxk2, Phf20, Rap2c, Fbxo39, 4933424G06Rik, Taf5l, Arr3, Crb1, Il10, Lrrc8c,
Nedd9, Bltp1, Hsbp1l1, Epha1, Clpp, Iqschfp, Yipf1, Amigo2, Phldb1, Sergef, Lmod1, Alg8, Cep68, Sp8, Pdlim3, Sco2, Ubap2l, Cisd2, Ranbp1, Sf1, Rnf216, Cibar1, Inpp5a, Sun2, Rapgef5,
Capn3, Stim1, Lrch1, Or51e1, Rpp40, Hnrnpl, Jkamp, Pdk2, Tspo, Rere, Gorab, Prpf8, Phf19, Gabarapl1, Ubr4, Cnot10, Tpmt, Arhgap1, Bace1, Otud5, Xirp2, Trpm6, Pclaf, Mycbp, Itga10,
Mecp2, Blk, Rabgap1, 1700102P08Rik, Gls2, Pcsk7, Arhgef17, Palld, Gls, Lta4h, Or2b6, Ackr3, Erc1, Rapgef1, Tysnd1, Bcl7a, Clcn1, Lamb2, Jtb, Vmn1r84, Ifna13, Csrp1, Mios, Tmem177, Tnfrsf1a,
Map9, Arl8a, Cnot1, Fanca, Vdac1, Tpd52l1, Cnnm2, Grk5, Rgs7bp, Mog, Efhd1, Glg1, Cbx7, Fam163a, Snrnp200, Lrp11, Hspa14, Kank2, Kmt2e, Oxa1l, Srprb, Parp6, Sptan1, Slc12a8, Krtap4-7,
Fam131c, St6galnac5, Adcy5, Tmem182, Pkd1, Sox13, Gosr1, Idh1, Kat7, Ppp1r12b, Nme1, Klf15, Syn3, Rimbp2, Npnt, D430019H16Rik, Camk2g, H3f3a, Tagln, Atp13a2, Tmem183a, Dixdc1, Rock1, Ifna2, Zfp941,
Fam168b, Gpx3, Arhgap42, Plcb4, Mlxip, Evi2, Thbs2, Bcl2l2, Tfdp1, Cidec, Trim14, Dchs2, Uchl3, Slc35e2, Lsm7, Chd8, Mcts1, Smpd2, Gab2, Ggh, C9orf72, Trim38, Nopchap1, Eif4g3, Gss,
Fastkd1, Selenot, Cyp4f14, Mphosph6, Ldha, Dpm3, Samm50, Xrn1, Sptbn1, Sh3pxd2b, Erlin2, 9130401M01Rik, Filip1l, Dpf2, Sh2d4a, Pias1, Apobec4, Psme2, Ckm, Mapre2, Cyfip1, Cyp4f40, Hacl2, Selenop, Cd46,
Serpine2, Prrc2b, H2ab3, Got1, Irs2, Ttc19, Samd4b, Tnks, Ldhd, Rps3, Rpgrip1, Cox7a1, Sobp, Plin2, Ube2h, Ralgps1, Maf1, Dtna, Nr1h2, Kat5, Sqstm1, Gbp2, Tmprss15, Myo18a, Ccdc150,
Sin3a, Ubxn8, Ppp2r3a, Or10h1, Mia2, Ddx24, Gpr107, Mnt, Scrn1, Pkib, Nexn, Igfl3, Serpinb6e, Lmna, Mcam, Lonrf1, Zbtb47, Slc2a4, Cspg4, Hdac9, Nup43, Carnmt1, Kdm4c, Casq2, Myo16,
Gabrb2, Wasf2, Klf6, Acta2, Scara5, Mief1, Prr27, Hnrnpul1, Slx4ip, Mob3a, Cdk13, Rnf32, Slc30a4, Gja8, Usf3, Csta3, Kif20b, Abcc1, Eps15l1, Usp11, Stambpl1, Josd1, Tln1, Axdnd1, Ltbp1,
Tbc1d25, Pde6g, Ldb1, Emd, Oxr1, Ggct, Celf4, Cyrib, Mkks, Unc5d, Hspb3, Ifnar2, Ecsit, Hsd11b1, Akap13, Cd300a, Senp7, Epm2a, Tceal3, Arih1, Tns1, Cgref1, Hnf4g, Acsbg1, Adgb,
Casp1, Arhgap10, Limch1, Asb10, Zfand5, Mrpl12, Galnt2l, Mthfr, Xrn2, Kctd20, Mras, Pofut2, Slc26a10, Nme4, Mturn, Cstdc6, Fbxo32, Jkampl, Mid1, Syne1, Fhl2, Ifna14, Jam3, Med31, Serpinb6b,
Tacc1, Stfa3, Flna, Ikbke, Arhgap6, Tnrc6b, Zbtb16, Naaladl2, Erlin1, Ostf1, Efna4, Fmr1, Tnrc6c, Fam13a, Tmem132a, Ankmy1, Ttll4, Kmt2a, Fbxo38, Pdlim7, Ppp1r16b, Pde8a, Aplp2, Cstdc5, Cyp4x1,
Akap12, Rhov, Rbpms, Shkbp1, Dcun1d5, Tmem79, Tex47, Cd244a, Vmn1r72, Lmtk2, Inpp5k, Gnai2, Axl, Rcan2, Mylk3, Aurkb, Akt3, Galnt14, Cnnm1, R3hdm2, Tada3, Pou5f1, Pdia5, Marchf8, Bclaf1,
Tmem14c, Gpr55, Prdm11, Pdzrn3, Kcnj9, Ooep, Mob2, Otub2, Reep1, Dapk3, Vmn1r75, Cped1, Eif4enif1, Zranb1, Nfe2l1, Per1, Peli1, Ly96, Dmwd, Vmn1r78, Vmn1r80, Saa4, Mtcl2, Diaph1, Mknk2,
Wfdc1, Daam2, Synpo2, Ripor1, Rai2, Afp, Mylk, Large1, Tjp2, Stat5b, Ski, Mrps15, Qtgal, Fbxo31, Scin, Kcnn1, Nat3, Evi2b, Ebpl, Crhr2, Hipk4, Hmces, Tmem231, Jun, Stmp1,
Ergic2, Mafa, Prelid3a, Tom1l2, Pdap1, Rrad, Klb, Rgs14, Ifna5, Pdk3, Macf1, Spata2, Slc12a4, Znfx1, Atp10a, Npepps, Tmem233, Slc22a6, Timp3, Mpp4, Enox2, Srd5a3, Lzts2, Trp53inp1, Tsc22d2,
Tbl1xr1, Ap1s1, Ntn1, Ankdd1a, Smim15, Dbr1, Sik2, Pom121, Nfatc2ip, Prox2, Vmn1r3, Tob2, Rasl12, Ptprr, Kdelr2, Elovl6, Map3k3, Cdnf, Fgf12, Setbp1, Map3k19, Ahdc1, Ccdc28a, Ipcef1, Ncor2,
Tmem141, Cpne6, Col4a6, Pdss1, Rnf34, Aprt, Wfs1, Fkbp3, Hdac5, Csta2, Pgk2, Ubtfl1, Nde1, Ces5a, Ifna4, Klf9, Rhob, Sh3bp5, Numa1, Nfx1, Ctif, Galnt15, Hspb7, Gtf3c6, Jazf1,
Dzip1l, Itga5, Mlf1, Mrpl51, Avpi1, Rab3d, Epb41l4a, Ung, Ifna12, Ntrk2, Zmynd19, Rnf19b, U2surp, Uri1, Srf, Or10h5, Shroom2, Gnl1, Dazap1, Trp53tg5, Caps2, Fbxo42, Ezh2, Vcl, Cacnb2,
Deaf1, Sik3, Dync1i1, Niban1, Mtr, Klf7, Acad9, Gemin7, Fmo4, Rhbdd1, Zdhhc16, Eno1, Heatr3, Setd6, Ubxn4, Stx1b, Otud7a, Pycr1, Trim33, Atf3, Timp2, Ccdc50, Add1, Klf2, Lgmn,
Tmod1, Tjp3, Peli3, Ndel1, Stac, Atg2a, Msrb3, Zcchc4, Vmn1r76, Ccdc167, D130043K22Rik, Terf2ip, Dennd2d, Vmn1r261, Gatad2b, Timm13, Fam53c, Etv6, Mef2a, Zfp451, Atmin, Fxyd6, Sdr16c5, Myo1c, Ltbp4,
Hddc3, Nfatc2, Ptprh, H2ab1, Trnp1, Acp3, Scn11a, Ctsc, Tent5b, Caskin2, Frem2, Mettl22, Usp2, Kel, Col14a1, Star, Depdc5, Igf1r, Plxna2, Tmem54, Tob1, Btbd3, Ptchd1, Heyl, Csta1,
Ifna15, Get1, Dgkg, Cybc1, Pln, Tyro3, Mpp2, Slc4a8, Adamts15, Ssbp3, Pla1a, Myh11, Spryd3, Esd, Jmy, Ryr2, Iscu, Nxph3, Tns2, Dcbld1, Apoo, Alpk1, Omd, Plekhg3, Cog3,
Atp5mf, Kcnj15, Mgat4d, Dzank1, Dip2c, Tdrd12, Phlpp2, Golph3l, Cd14, Fam241a, Nfic, Fhl5, L3mbtl4, Nemf, Tmem252, Nxpe3, Ifna7, Casp6, Vmn1r73, Cacna1h, Emx2, Celf2, Crtc3, Pth2, Ypel5,
Ovch2, Ifna1, Msmo1, Ica1l, Gabra3, Bri3bp, Ppp1r12a, Atm, Vmn1r2, Rela, Glul, Cpt1b, Pard3, Ifna11, Map1lc3a, Ktn1, Nmi, Depp1, Fhl1, Eef1e1, Phtf1, Foxj2, Nat1, Foxn3, Cyp2r1,
Zp1, Nfe2l3, Fzd7, Ciao2a, Nhlh2, Mybphl, Txndc17, Supt6, Txn2, Map7d3, Slc45a1, Ccdc66, Cyp4f15, Gabpa, Sardh, Csmd2, Chmp1b, Klhl26, Pcbp2, Cand2, Tsc22d1, Dact3, Ifna16, Foxk1, Unc45b,
Rgs3, Nup210, Cat, Atl3, Slmap, Cry2, Abl1, Arhgef7, Vamp2, Rslcan18, Fam131a
